# RNA polymerase II CTD heptapeptide repeat kinase activity

Organism: Arabidopsis thaliana
Source: Gene Ontology annotations
Aspect: molecular function
Evidence codes: EXP inferred from experiment; IBA biological aspect of ancestor; IEA electronic annotation

Catalysis of the reaction: ATP + RNA polymerase II large subunit CTD heptapeptide repeat (consensus YSPTSPS) = ADP + H+ + phosphorylated RNA polymerase II.

Genes annotated directly (1):
- CDC2 (cell division control 2): enables, EXP PMID:15863515; EXP PMID:16856985; IEA

Genes annotated directly: enables, IBA (16):
AT1G57700, AT1G09600, AT4G10010, AT3G05050, AT3G01085, ORG1, cdc2cAt, AT1G71530, AT5G44290, IBS1, AT1G74330, AT1G33770, AT1G03740, AT1G54610, AT1G53050, AT4G22940

Genes annotated directly: enables, IEA; IBA (5):
- CDKC;1 (cyclin-dependent kinase C;1)
- CDKD1;1 (cyclin-dependent kinase D1;1)
- CDKC2 (cyclin dependent kinase group C2)
- CDKD1;3 (cyclin-dependent kinase D1;3)
- CAK4 (CDK-activating kinase 4)

Genes annotated directly: enables, IEA (6):
- CDKB1;2 (cyclin-dependent kinase B1;2)
- CDKB2;2 (cyclin-dependent kinase B2;2)
- CAK1AT (CDK-activating kinase 1AT)
- CDKB2;1 (cyclin-dependent kinase B2;1)
- CDKE;1 (cyclin-dependent kinase E;1)
- CDKB1;1 (cyclin-dependent kinase B1;1)

Identifier: GO:0008353
Synonyms: RNA polymerase II carboxy-terminal domain kinase activity
Parent terms: is a protein serine/threonine kinase activity; is a RNA polymerase II CTD heptapeptide repeat modifying activity
